PMC7060963-395 2020 784 MOESM2 ESM.xlsx-Down CH HF-Gene ID
Homo sapiens, Enrichr library Rummagene signatures

Study: PMC7060963
Set type: gene sets mined from supplementary tables of open-access papers
Resource: https://rummagene.com/

Labelled down (517):
CD74, SERGEF, KPTN, KCNIP2, UQCRB, COXFA4L2, CCDC183, PHPT1, MISFA, SMTNL2, SNX22, NDUFAF8, CHRNA10, NDUFA1, MIEN1, ITPKC, SLC25A39, CCDC167, PPP1R1A, SOX11, MT-CO2, RAPGEF3, TNFAIP2, CRACR2B, ENTPD2,
FITM1, AURKAIP1, SELE, CEACAM19, EMC9, AUP1, NXT1, SELENOW, NDUFB8, SOX10, PQBP1, NRGN, FOSL2, FAM89B, MRPS21, ZNF709, MT-CYB, CHL1, TMC4, DPM3, MT1X, PPAN-P2RY11, TUBB4B, F5, SCO2,
USE1, REX1BD, MRPL52, CA14, RFX2, IL20RA, COX4I1, ARHGEF16, POLR2J, ZNF688, HIGD2B, PPAN, ROMO1, SGF29, PEBP4, TSNAXIP1, CCL13, ASIC3, NDUFB9, PEDS1, CREB3L1, DRC12, NDUFB1, SNRNP35, COX4I2,
RPL24, MRPL27, CRYGS, IFITM2, SH2D3C, BATF3, FAAH, PRDX5, DHRS7B, TMEM205, CCDC88B, GADD45GIP1, HAUS7, CSNK2B, UQCC5, RPS16, ADRB1, ABHD14A, HDHD3, ASPSCR1, SLCO4A1, PTPN7, ATAD3A, ATP5MF, CORO7,
GAMT, NOD1, CXCL3, IFITM3, TSC22D1, ANKRD54, C2CD4C, LGALS1, BCL6, SLC75A1, ANKRD9, AAMDC, RPL36, SSNA1, UQCC2, SLC25A28, LRRC73, LILRA4, RAMP3, AHRR, NME3, SELENOK, MAP2K2, RASL11A, IL15RA,
HSD17B3, UQCRQ, PLAU, RPL38, NDUFAF3, TMEM160, C1QL1, PPP1R14A, CFB, TST, MICOS13, KCNK7, RPL14, DDTL, LPCAT4, NPDC1, SPACA6, RPL27A, RPLP1, GNMT, REP15, DGAT1, ATP5MC2, FCN1, GARIN5A,
POLR2I, G0S2, TSPO, VSIG2, RTL8A, RPL39, MT2A, TVP23A, GFRA3, HLA-DMA, SHFL, RPS15, SEMA4B, MLF1, PLEKHA7, TOMM40, CCDC81, SERF2, STEAP4, NDUFA7, METTL1, BGLAP, PFDN6, IRF7, PHLDA2,
CHADL, COX5B, KIFC2, RPL18, ABCA7, NDUFB11, EDF1, PPP1R16A, ATP5F1D, RPL37A, HIGD2A, PPP1R14B, RANGRF, UBL5, ABCC5, GSTP1, PRELID2, BCL3, SDHAF2, ZNF593, CYP2E1, COPE, SLIRP, SH3RF2, H1-2,
FAM110D, PAFAH1B3, LILRA6, CDH24, COX6B1, TCEA3, SPRN, SLITRK2, SMCO4, APOBEC2, MRPL14, COX7B, RHBDL3, NDUFA2, CCDC28B, COX7A1, ENKD1, LILRB5, DDX56, POU2F2, DUS1L, YJU2B, RTL8C, KRTCAP2, FGFR4,
ZNF524, FAM20C, GCAT, SLA, NECTIN2, NR4A3, LYG1, RPL37AP8, NDUFA13, GYPC, LSM7, TUBB, DDT, TBX6, RGMA, GPT, PUS1, GADD45G, MRPS26, ADCY4, RPL28, NDUFA11, LCN6, TRIB3, TMEM74B,
LDLR, CPXM1, S100A4, SBNO2, UQCR10, PCDHB15, BEAN1, MIIP, EXOSC4, POLR2J3, SLC36A2, MRPS15, POLR2F, GSDMD, PFDN2, CCNQ, GPIHBP1, ATAD3B, CCL8, SAMD10, ISYNA1, KLF16, SLC39A3, TCF15, APOLD1,
PSMB3, JUND, RPL13, RASL10A, BLOC1S1, PMF1-BGLAP, RPL12, ADRA2C, MZT2A, HVCN1, TOGARAM2, RPL29, TMEM216, COMTD1, NDUFB7, RBM6, ZNF358, METTL26, SLA2, BIRC3, BDKRB2, MT-ND3, CCDC12, CTSC, TNNI3K,
MRPL12, RRAD, HSPB1, NTHL1, ZGRF1, CACNB2, NKD2, FAM178B, MTLN, TLE6, HCFC1R1, RNF122, MRPL55, B4GALNT4, TMA7, RGS16, RTL8B, COX17, HMOX2, MTERF3, CIAO2B, HSBP1L1, ECH1, LILRB1, ATP5MC1,
RFX8, FAM193B, SNRPD2, HES6, DRAP1, THOC1, TMEM40, ATP5MJ, MTHFR, SOCS1, TMUB1, FCN2, ATP5ME, GEMIN7, ATP5PD, FGF12, ELOVL2, APRT, SCAND1, RPS21, TBX1, CD300E, SLC6A16, NFXL1, MAP3K14,
CLIC3, EML3, VMP1, GNRH1, SNCG, NHERF2, INAFM2, RPS3A, ATP6V1F, FAU, PSME2, PMF1, CBARP, PTH1R, RPL8, S100A10, SELENBP1, NDUFS5, DYNLT5, CMTM7, LILRB2, NFKBIA, PTRH2, GFPT2, GPR4,
CFI, COX6C, RPL22L1, ISG15, CXCL2, MGMT, KCNK3, RPL34, ZNF692, ADAMTS9, ATAD3C, TF, NAA60, PZP, ATF4, PET100, SNRPF, SPNS2, CDH26, HMBOX1, PPP2R3B, RPS11, ALKBH2, ATP5F1EP2, TNIP2,
MRPL41, GPS2, ETS2, MYL3, NDUFA3, ATP5F1E, S100A3, PSENEN, PFDN5, NME1, RPS19, LILRA1, BAIAP2L1, NDUFS6, RPLP2, AGER, MAGIX, LAMTOR2, RPL9, KAT2A, FGR, SHARPIN, WNT6, SERPINA1, ANKS3,
MZT2B, SGK1, LILRA3, RAPGEFL1, MRPL23, RPS20, TRPT1, PGGHG, RNASEH2C, NUDT8, MPDU1, RHOU, GALK1, IFITM1, CHCHD10, SSBP4, ZNF703, PNMT, CTU1, TRMT112, POLR1H, PAXX, CISH, COX5A, STXBP2,
EIF4EBP1, RASGRP2, TMA7B, CXCL1, PKDCC, MIER2, TYMP, PTOV1, MESP1, NAA10, CDK2AP2, PSMB6, MPP3, PTPRCAP, POLR2J2, FCER1G, LUC7L, FIBCD1, RHOD, NDUFS8, TNNI3, ELOB, PEDS1-UBE2V1, KIF22, TRMT1,
CLASRP, FPGT-TNNI3K, PATL2, RARRES2, ADCK1, NCBP3, TMEM81, PTX3, COX6A2, REEP2, HSPB2, TNFSF13B, TNFRSF8, SEC61B, SIGIRR, RPS8, TGFBR3L, NT5M, ANO9, ACSBG1, LRRC75B, CPNE8, MAP3K6, RBP1, ECI1,
C8G, CCL11, HILPDA, ATF3, RPP21, IL15, TESC, S100B, LILRA2, MT-CO3, ETFB, NDUFB10, FAM107A, PPFIA3, CYBA, PTPN6, RPS28
